Set: PMC9204256-Table 3.Xlsx-Up-Regulated Genes And Positive-Elements
Species: Homo sapiens
Database: Enrichr library Rummagene signatures
Study: PMC9204256
Set type: gene sets mined from supplementary tables of open-access papers
Resource: https://rummagene.com/

Labelled up (121):
- ABRA (actin binding Rho activating protein)
- ACTA1 (actin alpha 1, skeletal muscle)
- ADCYAP1R1 (ADCYAP receptor type I)
- ADIPOQ (adiponectin, C1Q and collagen domain containing)
- ADRA2C (adrenoceptor alpha 2C)
- AGXT (alanine--glyoxylate aminotransferase)
- AKR1B10 (aldo-keto reductase family 1 member B10)
- AKR1B15 (aldo-keto reductase family 1 member B15)
- ALX1 (ALX homeobox 1)
- ATF6B (activating transcription factor 6 beta)
- AXDND1 (axonemal dynein light chain domain containing 1)
- BEST1 (bestrophin 1)
- CCDC85B (coiled-coil domain containing 85B)
- CCN5 (cellular communication network factor 5)
- CFD (complement factor D)
- CFHR1 (complement factor H related 1)
- CFHR2 (complement factor H related 2)
- CHRNB2 (cholinergic receptor nicotinic beta 2 subunit)
- CIDEA (cell death inducing DFFA like effector a)
- CIDEC (cell death inducing DFFA like effector c)
- CKM (creatine kinase, M-type)
- CNNM1 (cyclin and CBS domain divalent metal cation transport mediator 1)
- COL17A1 (collagen type XVII alpha 1 chain)
- COL1A1 (collagen type I alpha 1 chain)
- CPNE6 (copine 6)
- CR2 (complement C3d receptor 2)
- CXCR3 (C-X-C motif chemokine receptor 3)
- CXCR5 (C-X-C motif chemokine receptor 5)
- CYP1A1 (cytochrome P450 family 1 subfamily A member 1)
- CYP2E1 (cytochrome P450 family 2 subfamily E member 1)
- DES (desmin)
- DPT (dermatopontin)
- EEF1A2 (eukaryotic translation elongation factor 1 alpha 2)
- ERFE (erythroferrone)
- FABP4 (fatty acid binding protein 4)
- FMOD (fibromodulin)
- FOXL1 (forkhead box L1)
- FUOM (fucose mutarotase)
- GPR179 (G protein-coupled receptor 179)
- GREM1 (gremlin 1, DAN family BMP antagonist)
- GRIK4 (glutamate ionotropic receptor kainate type subunit 4)
- H1-1 (H1.1 linker histone, cluster member)
- H3C13 (H3 clustered histone 13)
- H3C14 (H3 clustered histone 14)
- H3C15 (H3 clustered histone 15)
- HCRTR1 (hypocretin receptor 1)
- HEATR9 (HEAT repeat containing 9)
- HSPA1B (heat shock protein family A (Hsp70) member 1B)
- HTR6 (5-hydroxytryptamine receptor 6)
- IGFBP6 (insulin like growth factor binding protein 6)
- IRX6 (iroquois homeobox 6)
- ITPRIPL1 (ITPRIP like 1)
- KCNK3 (potassium two pore domain channel subfamily K member 3)
- KCNS1 (potassium voltage-gated channel modifier subfamily S member 1)
- KIAA1210 (KIAA1210)
- KLB (klotho beta)
- LEP (leptin)
- LMO1 (LIM domain only 1)
- LRRTM1 (leucine rich repeat transmembrane neuronal 1)
- MB (myoglobin)
- MDFI (MyoD family inhibitor)
- MEOX1 (mesenchyme homeobox 1)
- MFAP5 (microfibril associated protein 5)
- MMP1 (matrix metallopeptidase 1)
- MOGAT2 (monoacylglycerol O-acyltransferase 2)
- MOV10L1 (Mov10 like RNA helicase 1)
- MROH2B (maestro heat like repeat family member 2B)
- MYBPC1 (myosin binding protein C1)
- MYBPC2 (myosin binding protein C2)
- MYH2 (myosin heavy chain 2)
- MYH7 (myosin heavy chain 7)
- MYL2 (myosin light chain 2)
- MYLK2 (myosin light chain kinase 2)
- MYO1H (myosin IH)
- MYOZ3 (myozenin 3)
- NANOS1 (nanos C2HC-type zinc finger 1)
- NEFL (neurofilament light chain)
- NEU4 (neuraminidase 4)
- NKPD1 (NTPase KAP family P-loop domain containing 1)
- NLRP2 (NLR family pyrin domain containing 2)
- NLRP7 (NLR family pyrin domain containing 7)
- NR1D1 (nuclear receptor subfamily 1 group D member 1)
- OSR2 (odd-skipped related transciption factor 2)
- PDGFRL (platelet derived growth factor receptor like)
- PLIN1 (perilipin 1)
- PLPPR3 (phospholipid phosphatase related 3)
- PNOC (prepronociceptin)
- PODN (podocan)
- PPP1R14A (protein phosphatase 1 regulatory inhibitor subunit 14A)
- PRELID1 (PRELI domain containing 1)
- PRPH2 (peripherin 2)
- PTPN20 (protein tyrosine phosphatase non-receptor type 20)
- PTPN5 (protein tyrosine phosphatase non-receptor type 5)
- RDH8 (retinol dehydrogenase 8)
- RET (ret proto-oncogene)
- SCARA5 (scavenger receptor class A member 5)
- SCD (stearoyl-CoA desaturase)
- SLA2 (Src like adaptor 2)
- SLC10A1 (solute carrier family 10 member 1)
- SLC1A7 (solute carrier family 1 member 7)
- SLC7A13 (solute carrier family 7 member 13)
- SLN (sarcolipin)
- SMOC2 (SPARC related modular calcium binding 2)
- SULT2B1 (sulfotransferase family 2B member 1)
- SVEP1 (sushi, von Willebrand factor type A, EGF and pentraxin domain containing 1)
- TBX18 (T-box transcription factor 18)
- THRSP (thyroid hormone responsive)
- TIFAB (TIFA inhibitor)
- TMC1 (transmembrane channel like 1)
- TMEM119 (transmembrane protein 119)
- TMEM92 (transmembrane protein 92)
- TMOD4 (tropomodulin 4)
- TNNT1 (troponin T1, slow skeletal type)
- TRARG1 (trafficking regulator of GLUT4 (SLC2A4) 1 (gene/pseudogene))
- TREML1 (triggering receptor expressed on myeloid cells like 1)
- VNN1 (vanin 1)
- WDR86 (WD repeat domain 86)
- WNT4 (Wnt family member 4)
- WNT7B (Wnt family member 7B)
- XIRP2 (xin actin binding repeat containing 2)
- ZNF804B (zinc finger protein 804B)
